# TG(18:2(9Z,12Z)/18:0/18:3(9Z,12Z,15Z))[iso6]

Organism: Homo sapiens
Source: Harmonizome dataset HMDB Metabolites of Enzymes
Set type: metabolite
Association: protein-metabolite associations by manual literature curation
Measurement: association by literature curation

Genes (26):
APOC2, PNLIP, LPL, MOGAT3, MOGAT2, DGAT1, CES1, MOGAT1, PNPLA2, PNPLA3, GPAT3, MGLL, PNLIPRP1, P4HB, MTTP, LIPG, CEL, PLIN4, PNLIPRP2, PNLIPRP3, DGAT2, LIPE, PNPLA4, PLB1, LIPF,
LIPC

Link: http://www.hmdb.ca/metabolites/HMDB10477
